Multiple synostoses syndrome ORPHA:3237
Homo sapiens, Enrichr library Orphanet Augmented 2021

Set type: genes associated with a disease
Resource: http://www.orphadata.org/

Genes (103):
- ADAM12 (ADAM metallopeptidase domain 12)
- ADAMTS6 (ADAM metallopeptidase with thrombospondin type 1 motif 6)
- ADAMTSL1 (ADAMTS like 1)
- AK5 (adenylate kinase 5)
- AKR1B1 (aldo-keto reductase family 1 member B)
- AKT3 (AKT serine/threonine kinase 3)
- AMPH (amphiphysin)
- APBB1 (amyloid beta precursor protein binding family B member 1)
- APCDD1L (APC down-regulated 1 like)
- ARL10 (ARF like GTPase 10)
- ARMH4 (armadillo like helical domain containing 4)
- BDNF (brain derived neurotrophic factor)
- C11orf87 (chromosome 11 open reading frame 87)
- CACNA1C (calcium voltage-gated channel subunit alpha1 C)
- CCBE1 (collagen and calcium binding EGF domains 1)
- CD248 (CD248 molecule)
- CDC42EP3 (CDC42 effector protein 3)
- CDH4 (cadherin 4)
- CDK15 (cyclin dependent kinase 15)
- CHRM2 (cholinergic receptor muscarinic 2)
- CLMP (CXADR like cell adhesion molecule)
- CMKLR2 (chemerin chemokine-like receptor 2)
- CNPY4 (canopy FGF signaling regulator 4)
- COL8A1 (collagen type VIII alpha 1 chain)
- CORO2B (coronin 2B)
- CPT1C (carnitine palmitoyltransferase 1C)
- CSDC2 (cold shock domain containing C2)
- DACT1 (dishevelled binding antagonist of beta catenin 1)
- DKK3 (dickkopf Wnt signaling pathway inhibitor 3)
- DNAJC18 (DnaJ heat shock protein family (Hsp40) member C18)
- DSEL (dermatan sulfate epimerase like)
- EMX2 (empty spiracles homeobox 2)
- EPHA4 (EPH receptor A4)
- FBLN5 (fibulin 5)
- FBLN7 (fibulin 7)
- FGF5 (fibroblast growth factor 5)
- FGF9 (fibroblast growth factor 9)
- FHL1 (four and a half LIM domains 1)
- FLRT2 (fibronectin leucine rich transmembrane protein 2)
- FMN2 (formin 2)
- FRMPD4 (FERM and PDZ domain containing 4)
- FYN (FYN proto-oncogene, Src family tyrosine kinase)
- GAS1 (growth arrest specific 1)
- GDF5 (growth differentiation factor 5)
- GDF6 (growth differentiation factor 6)
- GLIS1 (GLIS family zinc finger 1)
- GPR173 (G protein-coupled receptor 173)
- JAM3 (junctional adhesion molecule 3)
- KCTD16 (potassium channel tetramerization domain containing 16)
- KIRREL3 (kirre like nephrin family adhesion molecule 3)
- KLF12 (KLF transcription factor 12)
- LAYN (layilin)
- LOX (lysyl oxidase)
- LOXL1 (lysyl oxidase like 1)
- LOXL2 (lysyl oxidase like 2)
- LRRN3 (leucine rich repeat neuronal 3)
- MAGED4 (MAGE family member D4)
- MAGED4B (MAGE family member D4B)
- MAP1A (microtubule associated protein 1A)
- MARCHF4 (membrane associated ring-CH-type finger 4)
- MGARP (mitochondria localized glutamic acid rich protein)
- MN1 (MN1 proto-oncogene, transcriptional regulator)
- MOXD1 (monooxygenase DBH like 1)
- MSRB3 (methionine sulfoxide reductase B3)
- MXRA7 (matrix remodeling associated 7)
- NAP1L3 (nucleosome assembly protein 1 like 3)
- NCAM1 (neural cell adhesion molecule 1)
- NEFM (neurofilament medium chain)
- NEXN (nexilin F-actin binding protein)
- NGF (nerve growth factor)
- NOG (noggin)
- NUDT11 (nudix hydrolase 11)
- OPCML (opioid binding protein/cell adhesion molecule like)
- PENK (proenkephalin)
- PKIA (cAMP-dependent protein kinase inhibitor alpha)
- PLAG1 (PLAG1 zinc finger)
- PRDM8 (PR/SET domain 8)
- PRSS35 (serine protease 35)
- PSG5 (pregnancy specific beta-1-glycoprotein 5)
- PTX3 (pentraxin 3)
- RECK (reversion inducing cysteine rich protein with kazal motifs)
- REEP2 (receptor accessory protein 2)
- RGS4 (regulator of G protein signaling 4)
- RGS7 (regulator of G protein signaling 7)
- SCUBE3 (signal peptide, CUB domain and EGF like domain containing 3)
- SERPINE2 (serpin family E member 2)
- SH3RF3 (SH3 domain containing ring finger 3)
- SLC45A1 (solute carrier family 45 member 1)
- SMIM43 (small integral membrane protein 43)
- SNPH (syntaphilin)
- SPEG (striated muscle enriched protein kinase)
- SV2A (synaptic vesicle glycoprotein 2A)
- SYT11 (synaptotagmin 11)
- TCEAL7 (transcription elongation factor A like 7)
- TMEM35A (transmembrane protein 35A)
- TRPC3 (transient receptor potential cation channel subfamily C member 3)
- TRPC4 (transient receptor potential cation channel subfamily C member 4)
- TSPAN5 (tetraspanin 5)
- TSPYL3 (TSPY like 3)
- TUBA1A (tubulin alpha 1a)
- VIM (vimentin)
- ZCCHC18 (zinc finger CCHC-type containing 18)
- ZEB1 (zinc finger E-box binding homeobox 1)
